abnormal vascular wound healing
Rattus norvegicus, Rat Genome Database, Mammalian Phenotype annotations

anomaly in the repair process of damaged blood vessels after injury

Identifier: MP:0004883
Synonyms: abnormal blood vessel healing
Parent terms: is a abnormal blood vessel physiology; is a abnormal wound healing

Genes whose perturbation gives this phenotype (1):
- Spon2 (spondin 2): PMID:25751394
